Diabetic Retinopathy
Homo sapiens, Harmonizome dataset CTD Gene-Disease Associations

Disease of the RETINA as a complication of DIABETES MELLITUS. It is characterized by the progressive microvascular complications, such as ANEURYSM, interretinal EDEMA, and intraocular PATHOLOGIC NEOVASCULARIZATION. (Experimental Factor Ontology, EFO_0003770)

Link: http://ctdbase.org/detail.go?type=disease&acc=MESH:D003930
Set type: disease
Association: gene-disease associations by manual literature curation
Measurement: association by literature curation

Genes (85):
VEGFA, AGTR1, AGT, SERPINA3, CASP3, SIRT1, SOD1, CRP, GAD2, ICAM1, THBS1, PON1, VCAM1, NOS2, TGFB1, TNF, CCL2, RELA, PTGS2, IL1B, IL6, APP, NOS3, MAPK3, SOD2,
TIMP1, MAPK1, CCN2, IFNG, APOA1, AKT1, CDKN1A, CXCL8, CYBA, ALB, HSPB1, FN1, AKR1B1, TP53, INS, MAPK8, CAT, BAX, CYP7A1, LEP, F2, CDKN1B, NOX4, BCL2, NQO1,
PPARG, PPARD, NFKBIA, EDN1, GLO1, PPARA, APOB, HMOX1, MMP2, HMGCR, CCND1, ATF3, SELE, MMP13, CCL5, CAV1, GSK3B, SCARB1, CASP9, MMP7, CPT1B, S100B, ATP5F1B, UNG, CASP8,
CD36, SERPINE1, HIF1A, PLAT, BAD, APOE, NPPA, INSR, MPO, ADIPOQ
